# heart left ventricle outflow tract stenosis

Organism: Mus musculus (genes given as human orthologs)
Source: Harmonizome dataset MPO Gene-Phenotype Associations
Set type: phenotype
Association: gene-phenotype associations from phenotyping studies of knockout mice
Measurement: association by various assays depending on phenotype

abnormal constriction or narrowing of the portion of the left ventricle through which blood normally flows into the aorta (Mammalian Phenotype Ontology, MP_0010448)

Genes (12):
HOXA3, PLCE1, WRN, INVS, SOS1, KLF3, MUS81, ADAM19, PHC1, NKX2-5, ACKR3, HBEGF

Link: http://www.informatics.jax.org/searches/Phat.cgi?id=MP:0010448
